Organism: Mus musculus
Source: miEAA, miRPathDB GO Biological process mature

microRNAs (7):
mmu-miR-152-3p, mmu-miR-148b-3p, mmu-miR-125b-2-3p, mmu-miR-148a-3p, mmu-miR-2861, mmu-miR-201-5p, mmu-miR-1960

microRNA set: regulation of osteoblast differentiation
